Organism: Homo sapiens
Source: Harmonizome dataset HPO Gene-Disease Associations
Set type: phenotype
Association: gene-phenotype associations by mapping disease genes to disease phenotypes
Measurement: association by data aggregation

Genes (76):
- MT-CO1 (mitochondrially encoded cytochrome c oxidase I)
- GCDH (glutaryl-CoA dehydrogenase)
- GLA (galactosidase alpha)
- GTF2I (general transcription factor IIi)
- MT-TS1 (mitochondrially encoded tRNA serine 1 (UCN))
- ACTB (actin beta)
- IL23R (interleukin 23 receptor)
- TET2 (tet methylcytosine dioxygenase 2)
- IL12B (interleukin 12B)
- ELN (elastin)
- ADA2 (adenosine deaminase 2)
- SLC2A10 (solute carrier family 2 member 10)
- PTPN22 (protein tyrosine phosphatase non-receptor type 22)
- MYH7 (myosin heavy chain 7)
- GTF2IRD1 (GTF2I repeat domain containing 1)
- BAZ1B (bromodomain adjacent to zinc finger domain 1B)
- C4A (complement C4A (Chido/Rodgers blood group))
- SCNN1G (sodium channel epithelial 1 subunit gamma)
- MLX (MAX dimerization protein MLX)
- RFC2 (replication factor C subunit 2)
- MT-TW (mitochondrially encoded tRNA tryptophan)
- GDF2 (growth differentiation factor 2)
- ACVRL1 (activin A receptor like type 1)
- MT-CO2 (mitochondrially encoded cytochrome c oxidase II)
- CST3 (cystatin C)
- MEFV (MEFV innate immunity regulator, pyrin)
- GUCY1A1 (guanylate cyclase 1 soluble subunit alpha 1)
- PCNT (pericentrin)
- NOTCH3 (notch receptor 3)
- COL3A1 (collagen type III alpha 1 chain)
- MT-TL1 (mitochondrially encoded tRNA leucine 1 (UUA/G))
- EPOR (erythropoietin receptor)
- MT-ND5 (mitochondrially encoded NADH dehydrogenase 5)
- SLC19A2 (solute carrier family 19 member 2)
- MT-ND1 (mitochondrially encoded NADH dehydrogenase 1)
- GNAQ (G protein subunit alpha q)
- CBS (cystathionine beta-synthase)
- MT-ND4 (mitochondrially encoded NADH dehydrogenase 4)
- JAK2 (Janus kinase 2)
- MYD88 (MYD88 innate immune signal transduction adaptor)
- ACTG1 (actin gamma 1)
- PRTN3 (proteinase 3)
- SMAD4 (SMAD family member 4)
- NOD2 (nucleotide binding oligomerization domain containing 2)
- CALR (calreticulin)
- MT-TQ (mitochondrially encoded tRNA glutamine)
- MPL (MPL proto-oncogene, thrombopoietin receptor)
- SMARCAL1 (SNF2 related chromatin remodeling annealing helicase 1)
- TLR4 (toll like receptor 4)
- SCNN1B (sodium channel epithelial 1 subunit beta)
- IKBKG (inhibitor of nuclear factor kappa B kinase regulatory subunit gamma)
- STAT4 (signal transducer and activator of transcription 4)
- IL12RB2 (interleukin 12 receptor subunit beta 2)
- MT-ND6 (mitochondrially encoded NADH dehydrogenase 6)
- TBL2 (transducin beta like 2)
- CLIP2 (CAP-Gly domain containing linker protein 2)
- SNAP29 (synaptosome associated protein 29)
- COL4A1 (collagen type IV alpha 1 chain)
- THPO (thrombopoietin)
- PIK3CA (phosphatidylinositol-4,5-bisphosphate 3-kinase catalytic subunit alpha)
- ENG (endoglin)
- TP53 (tumor protein p53)
- APP (amyloid beta precursor protein)
- MT-TS2 (mitochondrially encoded tRNA serine 2 (AGU/C))
- TNXB (tenascin XB)
- TREX1 (three prime repair exonuclease 1)
- CTLA4 (cytotoxic T-lymphocyte associated protein 4)
- LIMK1 (LIM domain kinase 1)
- MT-TF (mitochondrially encoded tRNA phenylalanine)
- IL10 (interleukin 10)
- MT-TH (mitochondrially encoded tRNA histidine)
- PRKAR1A (protein kinase cAMP-dependent type I regulatory subunit alpha)
- HLA-B (major histocompatibility complex, class I, B)
- HLA-DPB1 (major histocompatibility complex, class II, DP beta 1)
- SH2B3 (SH2B adaptor protein 3)
- MT-CO3 (mitochondrially encoded cytochrome c oxidase III)

Gene set: cerebral ischemia
Link: http://compbio.charite.de/hpoweb/showterm?id=HP:0002637
